Terminal differentiated B cell, Blood
Homo sapiens, CellMarker 2.0

Papers: Immunological Evaluation of Patients Affected with Jacobsen Syndrome Reveals Profound Not Age-Related Lymphocyte Alterations. Journal of clinical immunology 2021 (PMID 34802108)
Tissue: Blood
Condition: normal

Marker genes (2):
- CD27 (CD27 molecule): experiment (PMID 34802108)
- CD38 (CD38 molecule): experiment (PMID 34802108)
